Gene set: Epilepsy, Generalized
Species: Homo sapiens
Database: Harmonizome dataset CTD Gene-Disease Associations
Link: http://ctdbase.org/detail.go?type=disease&acc=MESH:D004829
Set type: disease
Association: gene-disease associations by manual literature curation
Measurement: association by literature curation

Genes (18):
JRK, CACNB4, CHRNA7, SCN1A, CYP3A4, ABCB1, NR3C1, SLC1A1, CYP2C19, FOS, BDNF, GABRA1, CAT, JUN, BCL2, SOD2, NUCLEOLIN, GABRB3
